MPHOSPH8 (M-phase phosphoprotein 8)
Homo sapiens, ChIP-Atlas target genes

Method: ChIP-seq peaks within 1 kb of the transcription start site, averaged over public experiments; at most 1,000 genes are listed

Genes ranked by mean peak score (103):
MTRNR2L2, MTRNR2L8, UBC, ZNF200, RPL13A, HBG2, RGPD2, RGPD1, TAP2, RBCK1, APOL2, ZNF562, C10orf88, NDUFS7, RPS27L, HSPA6, DCP1B, EXOC2, OGFR, SYCE2, NCOA7, KCNJ15, ZNF136, IFIH1, GCA,
COX19, RNASE4, ANG, METTL26, HERC6, CASP7, GSTA4, SMARCC2, ZNF530, KNL1, BBC3, STRIP1, YPEL4, CHD2, GUCY2C, TIA1, TRMT44, ACOX3, POLR3E, HLA-C, PSMD3, FLOT1, SNRPB2, RPL41, LACTB,
MRPS15, IL15RA, TAP1, PSMB9, GP1BB, ILF2, CCDC59, XPO6, WIZ, SHFL, TMEM167B, BCAR3, HMGN4, AMBRA1, LASP1, MLST8, ATL3, ZNF839, VAMP4, MRPS23, PSMG4, ZBED6, ZNHIT3, H4C8, POMT1,
SLC39A3, VPS13D, LTA4H, LAMP1, PALB2, DCTN5, NEFH, SAMD9, ERAP1, DPP9, MRPL54, DNAJA1, APTX, APBA3, ZNF583, PLEKHG2, OPN1SW, RAD23A, PNKP, DDX60L, EIF2B3, HSPA2, RBSN, SURF6, PSMB8,
CEP85, DPH1, VPS72
